tyrosine metabolic process (GO:0006570)
Caenorhabditis elegans, WormEnrichr library GO Biological Process AutoRIF

Set type: genes linked to the term through PubMed papers that mention both

Genes (61):
- ddr-2 (Discoidin domain-containing receptor tyrosine kinase B)
- snx-1 (PX domain-containing protein)
- sta-1 (Signal transducer and activator of transcription 1)
- shc-1 (SHC-transforming protein homolog 1)
- mlt-4 (ANK_REP_REGION domain-containing protein)
- rfl-1 (NEDD8-activating enzyme E1 catalytic subunit)
- lig-4 (DNA ligase IV)
- flp-21 (GLGPRPLRF-amide)
- ina-1 (Integrin alpha ina-1)
- vab-1 (Ephrin receptor 1)
- acc-2 (Acetylcholine-gated chloride channel subunit acc-2)
- clr-1 (Receptor-type tyrosine-protein phosphatase;protein-tyrosine-phosphatase)
- flp-18 (SVPGVLRF-amide 3)
- svh-2 (Tyrosine-protein kinase receptor svh-2)
- ida-1 (Receptor-type tyrosine-protein phosphatase-like ida-1)
- acr-16 (Acetylcholine receptor subunit alpha-type acr-16)
- cul-2 (Cullin-2)
- hmp-2 (Armadillo/beta-catenin-like repeat protein;Beta-catenin-like protein hmp-2)
- egl-5 (Homeobox protein egl-5)
- ced-10 (Ras-related protein ced-10)
- daf-6 (SSD domain-containing protein)
- nlg-1 (Carboxylesterase type B domain-containing protein;Neuroligin-1)
- mlt-3 (SAM domain-containing protein)
- acc-1 (Acetylcholine-gated chloride channel subunit acc-1;Ligand-gated ion channel 50)
- bre-4 (Beta-1,4-N-acetylgalactosaminyltransferase bre-4)
- ccpp-1 (Cytosolic carboxypeptidase 1)
- age-1 (Phosphatidylinositol 3-kinase age-1)
- lin-44 (Abnormal cell lineage protein 44)
- daf-16 (Forkhead box protein O)
- emb-9 (Collagen alpha-1(IV) chain)
- sir-2.1 (NAD-dependent protein deacetylase sir-2.1)
- mei-1 (Meiotic spindle formation protein mei-1)
- hgrs-1 (Hepatocyte growth factor-regulated tyrosine kinase substrate)
- vps-35 (Vacuolar protein sorting-associated protein 35)
- nekl-2 (Serine/threonine-protein kinase nekl-2)
- cdc-42 (Cell division control protein 42 homolog)
- unc-6 (Netrin unc-6)
- hecd-1 (E3 ubiquitin-protein ligase;E3 ubiquitin-protein ligase hecd-1)
- ttll-11 (Tubulin polyglutamylase ttll-11)
- max-2 (Serine/threonine-protein kinase max-2;non-specific serine/threonine protein kinase)
- mel-26 (Protein maternal effect lethal 26;Protein roadkill)
- sid-3 (Tyrosine-protein kinase sid-3)
- cul-3 (Cullin family profile domain-containing protein;Cullin neddylation domain-containing protein;Cullin-3)
- cbs-2 (Putative cystathionine beta-synthase cbs-2)
- let-23 (Receptor tyrosine-protein kinase let-23;receptor protein-tyrosine kinase)
- unc-40 (Netrin receptor unc-40)
- daf-2 (Insulin-like receptor subunit beta;Protein kinase domain-containing protein;receptor protein-tyrosine kinase)
- Y94H6A.7 (Low molecular weight phosphotyrosine protein phosphatase)
- hsp-16.2 (Heat shock protein hsp-16.2;SHSP domain-containing protein)
- cam-1 (Tyrosine-protein kinase receptor cam-1)
- nekl-3 (Serine/threonine-protein kinase nekl-3)
- rig-3 (Neuronal immunoglobulin domain-containing protein rig-3)
- tln-1 (FERM domain-containing protein;I/LWEQ domain-containing protein;Talin central domain-containing protein)
- rme-8 (J domain-containing protein)
- casy-1 (Calsyntenin C-terminal domain-containing protein;Secreted calsyntenin-1)
- mnp-1 (Matrix non-peptidase homolog 1)
- snx-3 (Sorting nexin-3)
- sax-3 (Protein sax-3)
- mbk-2 (Dual specificity tyrosine-phosphorylation-regulated kinase mbk-2)
- mlt-2 (ANK_REP_REGION domain-containing protein)
- mei-2 (Meiotic spindle formation protein 2)
